Organism: Candida parapsilosis CDC317
Source: Gene Ontology annotations
Aspect: biological process
Evidence codes: IEA electronic annotation

Genes annotated directly (1):
- CPAR2_103760 (serine/threonine protein kinase): acts upstream of or within, IEA

Further genes annotated to more specific terms (9):
GLC7, SDS22, RTS1, MAD2, GLE2, UBC4, IPL1, CDC5, CDC28

GO term: regulation of mitotic nuclear division
Any process that modulates the frequency, rate or extent of mitosis.
Identifier: GO:0007088
Synonyms: regulation of mitosis
Parent terms: is a regulation of mitotic cell cycle; is a regulation of cell cycle process; is a regulation of nuclear division
Regulates: regulates mitotic nuclear division
Child terms with annotated genes: negative regulation of mitotic nuclear division (3); positive regulation of mitotic nuclear division (6); regulation of mitotic cell cycle spindle assembly checkpoint (3)
